Organism: Homo sapiens
Source: GTRD 20.06
Method: at least one ChIP-seq meta-cluster of the factor in the promoter, -1000 to +100 bp from the transcription start site

Bound genes (448):
MYO19, Z93241.1, MAIP1, UQCC6, SNORD101, EIF2D, RNU5A-8P, AL158152.2, AC142472.1, ADARB1, SMPD4P1, PCLAF, MRPL35, ORC5, ENSG00000224467, C5orf24, MIR1538, TNPO3, FUS, SNORD54, AP005329.3, ACP2, ZNF397, PIGV, LOC124904631,
ZSCAN12, JSRP1, MCL1, ZSCAN16-AS1, DDIT3, SF3B3, RNVU1-2, ANKRD40, RNU5E-1, TTI2, AGK-DT, ENSG00000279491, DDX54, NFKBIZ, PPP1R8, RNVU1-27, NCSTN, CAPZA1, RNU2-17P, ROCK2, SSR4P1, AC083880.1, H2BC7, EFHB, OAZ1,
TIMM17A, SNORA57, TYW2, ZNF343, ENSG00000215154, INTS6-AS1, PTEN, COMT, RNVU1-24, CPED1, DUSP1, TRIP11, RNU5E-6P, ADNP, SEC22B, RNVU1-22, RNF220, GIHCG, SAR1B, POLDIP3, RPL38, GADD45GIP1, RNU5F-1, EIF4A1, ZSCAN9,
MTREX, ENSG00000229947, PRKAG1, NR1H3, RNU1-1, MIR3928, MRPL27, ENSG00000282988, RPS6, RPL37, TFRC, LINC01732, ENSG00000232104, C11orf98, ZNF681, SRSF3, MIR3190, ZNF621, SMARCAD1, KCTD10, MKRN3, HIST1H3B, ENSG00000206828, SNORD95, SNRPB,
ZC3H6, NFYC, RNU1-2, RPS26, CCDC80, NRDC, RNU2-2, RNVU1-18, ANKRD13C, CCNL1, AC103591.3, ENSG00000228791, AGPAT4, CSNK1G3, ARL15, POU2F3, AKIRIN2, ZNF770, TMEM168, RCC1, AL360012.1, RNU5B-1, GPATCH4, DDX6, COPS5,
RNU11, AL033528.2, MIR4766, WDR74, SLC3A2, TAF1D, MAT2A, ENSG00000267268, TANK, RBM34, PABPC4, CSNK1A1, RPS12, RPL41, THRB, TTC4, RPS28, DHX29, IER5, LRSAM1, PRMT2IP, RACK1, SNHG17, ENSG00000273734, MPDU1,
RNVU1-3, RNVU1-6, H2AC13, RNU5A-1, SAV1, ENSG00000263934, MARCKSL1, GTF2B, MIR142HG, PPP1R10, ATF6, RFX3, AC034102.3, SNHG7, RNVU1-19, USE1, TRIP4, LINC01756, ARRDC3, MRPL58, RNVU1-2A, RPL36A-HNRNPH2, ASH2L, ST7L, BMS1P4-AGAP5,
ENSG00000230124, ENSG00000264772, ENSG00000224157, BTG1, SMIM30, TUBGCP3, PPP1R15A, H4C8, ENSG00000258101, SNHG32, ZWILCH, VPS25, H2AX, MYSM1, H4C2, RNVU1-21, BRD2, ERI2, RNU4-1, MIR3189, ATF6-DT, RNVU1-4, RPS9, CPNE1, MFSD11,
SRP72, SNHG1, H1-2, CITED2, BTK, NDUFA7, PHLDA1, SNORD48, ENSG00000271040, ENSG00000278144, MAML1, COPS4, SNORD27, BBS1, RAB5A, BMS1P4, ARHGEF37, GDF15, RPLP1, DDX55, BX284668.6, RNVU1-34, ANAPC5, RPL17, ENSG00000278050,
RMND5B, PRDX1, SNORD58B, PXN-AS1, SNORD118, TMEM69, SKP1, RNVU1-28, CAP1, RNU7-1, MIR548AW, ENSG00000258017, KLHL27, GTPBP2, RPL36A, B3GALT1-AS1, ZNF830, ING3, ANP32E, AP004609.3, KLF6, CDKAL1, GTF3C3, SFT2D3, SLC9A1,
RNU12, ENSG00000255432, CCT6B, SNHG3, RNU5E-4P, CLASRP, NEAT1, RHOBTB3, ENSG00000259899, NR3C1, LINC00869, NFAT5, LOC124904154, COG4, H2AC7, ENSG00000253603, RITA1, AL137802.2, RNVU1-15, AP3S2, ENSG00000196295, ENSG00000245904, ATF3, AKR1A1, PIGW,
PTMA, ENSG00000257839, LOC124904634, MAF1, TMEM242, HERPUD1, H2BC13, INTS5, KLLN, PIH1D1, HEXIM1, MRPL3, RNU4-2, LINC01029, GADD45B, HSP90AB1, NSFL1C, RNVU1-26, AL049780.2, UBE2L3, EME1, BMERB1, GPBP1L1, TUBA1C, H2AC25,
GTF3C5, CSPP1, H3C12, AC009961.1, DDIT4, RPL17-C18orf32, EGR1, FTH1, AGK, RPL10, RPPH1, SNORD26, TSC1, CDC42, CSKMT, C12orf57, PPP4C, ANXA1, UBE2S, ARID1A, ENGASE, RPS8, SNORD55, POLR3D, KAT5,
GFI1B, TMEM128, H1-4, EEF1A1, SHARPIN, EIF3G, AL358933.1, EIF3A, REXO5, ENSG00000262001, TUBA1B, CDC25C, BAZ2B-AS1, RNU4ATAC, RPRD2, RNU2-63P, MIR5087, C11orf24, H2BC17, INTS6, AMD1, SMARCAD1-DT, MYLIP, MTERF4, NDUFAB1,
FERMT3, BCL2L13, UBE3B, SRSF7, AC087190.2, GLUD1P3, TMA16, ACTG1, MRPS18B, ZC3HC1, RPLP0, SNORA16A, RNU5D-1, HNRNPH1, SUPT7L, ENSG00000272195, MBD6, TRAPPC6B, IQCH, BRK1, GARS1, AC245052.1, DNAJB4, H4C3, H4C5,
MKRN2, MNAT1, SOCS1, TXNIP, ENSG00000265313, SRSF2, ENSG00000167774, BEST1, SNORD50B, AAGAB, ENSG00000272145, LDLR, ANKRD13C-DT, AUNIP, H2BC26, JUNB, RBM12, LUC7L2, PLEKHM3, TPI1P2, STXBP5-AS1, SNORD25, SFPQ, TOP3B, H3C10,
RPL36, ENSG00000120709, RPL4, COPA, PPP2R1B, RPL12, TOB1-AS1, STK17B, CALM1, BKGD, H2AC17, SNORD13, MPDU1-AS1, NEK9, ENSG00000233396, PDLIM7, TYW5, RNVU1-23, REXO4, TXNRD2, FTL, ATAD2, MRPL1, AQR, PARP2,
TUBB4B, CLASP1, SNHG5, RNU1-108P, MARCHF7, GEMIN6, RNF185, SLC4A1AP, MYL12A, LRP6, GLUL, H1-3, RPS20, ZNF93, SNHG12, NDUFAF1, CHEK1, TOB1, MIR320A, HNRNPH3, COA1, IARS1, SNORD46

Factor: GTF2E2 (general transcription factor IIE subunit 2)
